microRNA: hsa-miR-574-5p (part 2 of 2)
Species: Homo sapiens
Database: DIANA-TarBase v9

Targets supported by PAR-CLIP, continued:
DYNC1H1, CUX1, DDX5, CTIF, VAPA, FYRD1, EPS8L1, MED28, ATXN1L, LMTK2, U2AF2, LARP1, TRMT1L, CAPN15, FOXN3, ANKRD27, KCNQ2, SLC10A4, BLTP2, TEAD3, IMP4, GLCE, SFN, SEMA4A, ANKHD1-EIF4EBP3,
TTF1, S1PR4, IVNS1ABP, RIF1, ESYT2, GINS3, ADAM19, AKAP8L, TEX2, SHROOM1, NIFK, FETUB, PHGDH, KNSTRN, HS6ST1, EIF3H, CREBBP, RBM26, KLHL18, H2AC21, SFPQ, VEZF1, STMP1, NTN1, FAM53C,
PKP4, GTF2B, ANKRD17, PALS1, PAFAH1B2, ZNF410, PRDX3, MYBBP1A, U2SURP, PTBP1, DMTN, ALCAM, CENPQ, RTL6, ABCC10, PDGFA, TRA2B, TMCC1, NCOR2, CTC1, XPNPEP3, NMD3, CALM2, EVI5L, ARL2,
LPGAT1, ZNF516, SPEN, TUBB6, PNO1, SETBP1, FZD1, SNCA, USP22, KLHL29, CSK, TNRC6B, MED13, IL21R, GMEB2, MECP2, PAN3, CNPY2, NCOA7, ZNF37A, HDGFL3, TWF1, TMEM168, CC2D1B, PIK3R4,
PLCD3, MSI2, SLC35A2, ARID1B, ZNF341, TPGS2, TENM3, GAPVD1, PCCB, SREBF1, WWP1, CAPNS1, EPB41, USF2, DDOST, SLC67A2, DNAJC10, NDST1, NOL9, HEATR1, CHMP1A, SLC25A28, FAM149A, SLC35B2, GTF3C5,
IDH3B, LCOR, PDCD11, KMT2B, PGAM5, ARHGAP23, ARMC5, WWC1, TSR1, DPH1, NUMA1, NUP62, UBQLN2, CHID1, ZDHHC6, MYO5A, FOCAD, ZNF771, KDM3B, EDC3, PPP2CA, HUWE1, SLMAP, CEP192, HMGXB4,
LOC112694756, RNF44, ZSCAN22, STARD3NL, SLC25A19, CCNK, CYTH3, GSE1, CCAR2, MKLN1, COA1, ARID1A, MAP3K10, HLA-DPA1, CNKSR3, LIMS1, SLC25A17, VMP1, SETD1A, WIPF2, ITPKB, PRKCSH, VCL, USP19, BIRC6,
CRK, ACTN4, PARP1, SCAF8, TUBGCP4, MYBL2, KLC2, DGCR2, MRPS15, PA2G4, NCOA2, TINAGL1, APRT, SCAI, NRBP1, SMC1A, NOS3, ERC1, PTPRK, ALDH4A1, CYB5R3, ZDHHC17, HIVEP2, MESD, ZC3H12C,
CALD1, UBTD2, PNPLA6, NSD1, PHF2, EIF3G, RPN1, ECE1, PTPRF, CGN, MAP7D1, GLRX2, CD46, HELZ2, NUP188, MED6, TKT, SRCAP, KLF11, ADIPOR1, DDX21, OPA1, RSL1D1, KARS1, EXPH5,
TUBB, GTSF1, FAM171A1, MFHAS1, CLSTN1, UHMK1, PIK3CB, NAA60, ZER1, EIF5, NOC4L, KMT2E, FRMD4A, SEMA4C, AUP1, MIER2, DCUN1D4, TMEM25, RGP1, SMAD5, USP7, SNRNP200, GTF3C1, NF2, PARP10,
USP10, BCCIP, FOXK1, IL17RA, CDK8, R3HCC1, CD82, SYNGR1, CSNK1G3, AGO2, PPP6R1, CBLL1, SSH1, PSMF1, AFF4, ETV1, DLG1, HIF1AN, MDM4, ST13, SNAPC4, SMARCA4, TCF7L2, TGFBRAP1, CD2BP2,
UNC119B, EBNA1BP2

Targets supported by PAR-CLIP, RNA-Seq (139):
DUSP4 MEA1 NR1D1 KLHL11 SLC2A1 ITPR3 PLOD1 TOR4A POC1B-GALNT4 CAPN2 SH3BGRL3 DUSP5 GPI NFKBIA GSN VEGFA SH3BP2 CKB SHMT2 FRMD6 PTBP3 FLNB MYO1E KDM5C RORA
OGFR CHST6 PER1 SS18 ETV4 ARL5B SLC7A5 CRLF1 RAB8B AKAP17A NFIL3 SMAD2 CPA4 RSBN1 GLG1 PCGF5 DUSP6 H1-0 HINT1 WEE1 RUNX1 ZFYVE1 EEF1A2 PIAS2 AKAP12
DNAJB9 MOB1B SPRY1 TNFSF9 C2orf69 FSTL3 ASNS LAMB3 LONRF1 ABHD17C ABI1 CNBP MTF2 SPRED2 RAB40C PLOD3 CEP57 WSB1 ITGA2 TET2 SH3RF1 BTG3 DUSP1 SPRY4 CHMP1B
FNBP1L RTN4 MAPK6 RABGGTB GNA13 EHD2 TRIB1 MYH9 ECM1 PAK1 TNKS2 ZDHHC9 MOSMO SOCS6 KIFC3 PRDM1 VGLL4 CXCR4 CAV2 DDX47 CTSD LUC7L3 ACBD3 MKNK2 MED13L
NBL1 BZW1 GADD45B RNF19B PCOLCE2 C1GALT1 SPICE1 UBE2W COL17A1 RPS20 RARA MED14 SACK1G CYB5B PPP1CB GPRC5A IRS2 MXI1 ARID3A PBXIP1 MEF2D AK2 POU2F1 PLK3 MTHFD2
HPCAL1 YOD1 RAD23B WBP2 TBC1D12 ATXN1 ASPH PGPEP1 STX16 HLA-E NCKIPSD ZNF503 LIMA1 LAMC2

Targets supported by PAR-CLIP, RNA-Seq, qCLASH (3):
- EEF1G (eukaryotic translation elongation factor 1 gamma)
- ITGB4 (integrin subunit beta 4)
- ZSWIM6 (zinc finger SWIM-type containing 6)

Targets supported by PAR-CLIP, qCLASH (8):
- DVL3 (dishevelled segment polarity protein 3)
- VPS36 (vacuolar protein sorting 36 homolog)
- GET3 (guided entry of tail-anchored proteins factor 3, ATPase)
- MT-CO3 (mitochondrially encoded cytochrome c oxidase III)
- FOSL2 (FOS like 2, AP-1 transcription factor subunit)
- ZFP91 (ZFP91 zinc finger protein, atypical E3 ubiquitin ligase)
- MKI67 (marker of proliferation Ki-67)
- NOC3L (NOC3 like DNA replication regulator)

Targets supported by RNA-Seq (1826):
A4GALT, ABCB6, ABCC3, ABCG1, ABI2, ABL1, ABLIM3, ABTB1, ACAA2, ACAD11, ACADVL, ACAP1, ACBD5, ACER3, ACKR3, ACKR4, ACSF2, ACTG1, ACYP1, ADA, ADAM10, ADAM12, ADAM17, ADAM9, ADAMTS1,
ADAMTS16, ADAMTSL4, ADAT2, ADGRE5, ADGRG2, ADM, ADPRHL1, ADSS1, AFAP1L1, AFMID, AGTPBP1, AHNAK, AHR, AIG1, AJM1, AKAP10, AKIRIN2, AKT3, AKTIP, ALDH1L2, ALDH2, ALDH6A1, ALDOA, ALDOC, ALG10B,
ALG9, ALKBH5, AMN1, AMPD3, ANG, ANGPTL3, ANGPTL4, ANKRA2, ANKRD10, ANKRD22, ANKRD36, ANKRD36B, ANKRD36C, ANKRD37, ANKRD42, ANKRD50, ANKRD9, ANKS1B, ANKZF1, ANLN, ANO4, ANO6, ANXA1, ANXA2, ANXA3,
AOX1, AP3S1, APLN, APLP1, APMAP, APOLD1, AQP7, ARC, AREG, ARF6, ARFGAP3, ARFGEF3, ARG2, ARGLU1, ARHGAP11B, ARHGAP19, ARHGAP32, ARHGAP4, ARHGAP45, ARHGEF37, ARHGEF39, ARHGEF4, ARID3B, ARK2C, ARK2N,
ARL14, ARL4C, ARL4D, ARL8A, ARL8B, ARLN, ARMC10, ARNT2, ARRDC4, ARSJ, ASB14, ASB3, ASCC1, ATAD1, ATAD5, ATAT1, ATF3, ATF6, ATG12, ATG14, ATG16L1, ATG9A, ATG9B, ATOSB, ATP11B,
ATP13A3, ATP2B1, ATP5MJ, ATP6AP1, ATP6AP2, ATP6V1C2, ATP6V1G1, ATP6V1G2, ATP7A, ATP8B4, ATRAID, ATRN, AUH, AUTS2, AVPI1, AXL, AZI2, B2M, B3GAT2, B3GNT5, B4GALT4, BACH1, BAIAP3, BAK1, BAZ2A,
BBC3, BBIP1, BBS2, BCAR3, BCKDHA, BCL10, BCL2L2, BCL2L2-PABPN1, BCOR, BEGAIN, BEST1, BET1, BGN, BHLHE40, BICD1, BIK, BIRC2, BIRC3, BIRC7, BLACAT1, BMERB1, BMP6, BMPER, BNIP1, BNIP3,
BNIP3L, BRI3, BRK1, BSG, BTAF1, BUB1, C10orf90, C11orf65, C11orf86, C12orf76, C16orf89, C1orf21, C1QL1, C1QTNF12, C1R, C1S, C2, C5orf46, C9orf72, CA12, CA9, CACNA1H, CALCOCO2, CAMK2D, CAMK2N1,
CAMLG, CAMTA2, CAPG, CAPN5, CAPRIN2, CARD16, CARD19, CARHSP1, CARS1, CASP14, CASP4, CAST, CASZ1, CATSPER1, CAV1, CCDC107, CCDC136, CCDC28A, CCDC50, CCDC85B, CCDC88B, CCDC9, CCN3, CCN5, CCNB1IP1,
CCNG2, CCNL1, CCPG1, CCSAP, CD109, CD163L1, CD276, CD36, CD47, CD55, CD59, CD63, CD68, CD99, CDC34, CDC42SE1, CDCA5, CDCP1, CDH13, CDH7, CDK18, CDK2, CDK2AP2, CDK7, CDKN1A,
CDKN1B, CDKN1C, CDKN2B, CDKN2D, CDON, CEACAM1, CEBPB, CEBPG, CEBPZOS, CEMIP, CENPC, CENPH, CEP152, CEP44, CEP85L, CERS2, CFAP36, CFAP96, CFB, CGA, CHD2, CHIC1, CHIC2, CHML, CHMP2B,
CHMP5, CHST1, CHSY1, CIAO2B, CIB1, CIBAR1, CIITA, CIMAP1A, CISH, CITED2, CKS2, CLDN12, CLDN7, CLDN9, CLDND1, CLEC2B, CLIC1, CLIC3, CLIP2, CLK1, CLK3, CLK4, CLMB, CLN8, CMC4,
CMIP, CNBD2, CNIH1, CNN3, CNOT6L, CNOT8, CNTNAP1, CNTNAP3C, COL13A1, COL4A1, COL4A2, COL4A6, COL5A1, COL5A2, COL5A3, COL6A1, COL6A3, COMMD10, COPS2, COPS8, COX15, COX17, COX5B, COX6B2, COX6C,
COX7A2, COX7A2L, COXFA4L2, COXFA4L3, CP, CPAMD8, CPD, CPM, CPOX, CPT1C, CRABP2, CREB3L1, CREB5, CREBRF, CREG1, CREG2, CRELD1, CRISPLD2, CRTAP, CRYL1, CSF1R, CSF2, CSGALNACT1, CSNK1A1, CSNK2A1,
CSNK2A2, CSRNP1, CSRP2, CT83, CTAGE15, CTBS, CTH, CTSA, CTSB, CTSL, CTSZ, CUL4B, CXCL8, CXCR6, CXorf38, CYLD, CYP1A1, CYSLTR2, CYTH1, CYTH4, DACT3, DAPK2, DARS1, DBNDD2, DCLK1,
DCTN6, DCUN1D3, DDIT3, DDIT4, DDX41, DDX50, DDX59, DENND1A, DENND2A, DENND3, DENND4C, DEPP1, DGKA, DGKE, DHPS, DHRS3, DIAPH2, DIRAS1, DISC1, DKK1, DLG2, DLG4, DLGAP4, DLK2, DLL4,
DLX4, DNAAF3, DNAH11, DNAH17, DNAJB2, DNAJB5, DNAJC12, DNAJC25, DNAJC25-GNG10, DNASE1L1, DNER, DNTTIP1, DOCK6, DOCK7, DPCD, DPM1, DPM3, DPYD, DPYSL4, DRAM2, DRAP1, DSG2, DTNA, DTNB, DTWD1,
DUSP22, DUSP9, DYM, DYNC2I1, DYNLT1, DYNLT2, DYNLT3, DYRK2, EBI3, EDA2R, EDEM1, EDN2, EED, EEF1A1, EEF1AKMT2, EEF1AKMT3, EEIG2, EFEMP2, EFHC1, EFNA1, EFNA3, EFNB1, EGLN1, EGLN3, EIF1,
EIF1B, EIF2B2, EIF2B3, EIF2S3, EIF2S3B, EIF4A2, EIF4E3, EIF4H, ELF3, ELL, ELL2, EMC1, EMC7, EMD, EME1, EML2, EMP1, ENC1, ENO2, ENTPD2, EPAS1, EPCAM, EPGN, EPHA2, EPHB3,
EPS8, EREG, ERGIC1, ERN1, ERO1A, ERP29, ERP44, ERRFI1, ETS1, ETV3, ETV5, EXT1, EXT2, EYA1, EYA4, EZH1, F10, F11R, F3, FA2H, FAH, FAM110A, FAM131C, FAM13A, FAM162A,
FAM167A, FAM174A, FAM193B, FAM216A, FAM219A, FAM219B, FAM227B, FAM234B, FAM8A1, FAM9B, FANK1, FAS, FBN1, FBXL2, FBXO3, FBXO45, FBXO5, FBXO7, FCGR2A, FCHSD1, FEM1B, FEM1C, FEZ2, FGD6, FGFBP3,
FGFR1, FGFR1OP2, FHIP1A, FHL1, FIBCD1, FKBP10, FKBP14, FMNL2, FNBP1, FNDC3A, FNDC4, FOSB, FOXD1, FOXJ2, FOXL2NB, FOXO3, FSBP, FSCN2, FST, FTH1, FUBP1, FUT1, FXYD5, G0S2, GAB2,
GABARAPL2, GABBR1, GADD45A, GAL, GAL3ST1, GALNT2, GALNT4, GANAB, GAPDH, GBE1, GBP2, GBP3, GCKR, GCLC, GCNT2, GCOM1, GDA, GDAP2, GDF15, GDI1, GEM, GFAP, GFPT2, GGH, GINM1,
GIPR, GJA1, GJB2, GJB3, GKAP1, GLB1, GLIPR1, GLIS1, GLMP, GLRA3, GLRX, GLTP, GLUD1, GLUD2, GM2A, GMDS, GNAI1, GNAO1, GNAQ, GNG5, GNRH1, GNS, GOLGA2, GOLGA6L9, GOLGA7B,
GOLGA8A, GOLT1B, GPAT3, GPC5, GPCPD1, GPN3, GPR155, GPR160, GPR3, GPRC5C, GPRC5D, GPT2, GRAMD1C, GRHL1, GRM4, GRPEL2, GRTP1, GSTO1, GTF2F2, GTPBP1, GUK1, GYS1, H1-10, H1-2, H1-4,
H2AC17, H2AC18, H2AC25, H2AC6, H2AC7, H2AC8, H2AJ, H2BC11, H2BC12, H2BC18, H2BC21, H2BC26, H2BC4, H2BC5, H2BC7, H2BC8, H2BC9, H3-3B, H3C10, H3C15, H6PD, HACE1, HADHB, HAGH, HAND1,
HAPSTR1, HAUS6, HBEGF, HBP1, HBS1L, HCFC2, HDAC11, HDAC5, HDAC8, HDIP1, HEATR5B, HECA, HERC3, HERC4, HERPUD1, HES1, HES4, HEXA, HEXB, HEY1, HILPDA, HINT3, HJURP, HK1, HK2,
HKDC1, HLA-A, HLA-B, HLA-C, HMBOX1, HMGB2, HMGCL, HNRNPDL, HNRNPH1, HNRNPH3, HNRNPUL2, HOXA13, HOXB9, HOXC10, HRH1, HSDL1, HSH2D, HSP90B1, HSPA13, HSPA5, HYCC1, HYI, IAH1, IARS2, IBA57,
IBTK, ICAM1, ICAM5, ID1, ID2, IDH2, IDS, IER3, IER3IP1, IFI27L1, IFI27L2, IFITM1, IFNGR2, IFT20, IFT81, IGFBP3, IGFBP4, IGFBP6, IGSF6, IGSF8, IL11, IL12RB2, IL15, IL1RAP, IL20RB,
IL32, IL4R, IL6, IL6R, IL7R, ING1, ING2, INHBE, INO80B-WBP1, INSIG2, INTS13, IP6K2, IPMK, IQGAP1, IQGAP3, IRAK2, IRF9, IRGQ, ISG20, ISL2, ISM2, ITFG1, ITGA3, ITGA5, ITGAX,
ITGB1, ITGB2, ITGB3, ITGBL1, ITIH4, ITM2B, ITM2C, ITPKC, ITPR1, ITPRID2, ITPRIP, IZUMO4, JAG2, JAK3, JAM3, JAZF1, JMJD6, JPH2, JSRP1, JUN, JUNB, KANSL1L, KAT2B, KATNA1, KBTBD11,
KBTBD11-OT1, KBTBD2, KCND1, KCNJ13, KCNK1, KCNMA1, KCTD11, KCTD7, KCTD9, KDELR3, KDM3A, KDM4B, KDM4C, KDM5B, KDM7A, KHDC4, KIAA0513, KIAA0753, KIAA1958, KIAA2013, KIF2C, KIFAP3, KIZ, KLF10, KLF4,
KLF6, KLF7, KLF9, KLHL15, KLHL24, KLHL28, KLHL35, KLHL41, KLRC3, KMT5A, KMT5B, KNDC1, KRABD4, KRT12, KRT15, KRT16, KRT17, KYNU, L1CAM, LACTB, LAMB1, LAMP1, LAMTOR5, LARP6, LCORL,
LCP1, LDAF1, LDHA, LDLR, LETM2, LFNG, LGALS1, LGALS3, LGALS8, LGMN, LHFPL5, LHX2, LHX6, LIF, LIMCH1, LIMD1, LIN7B, LMAN1, LMAN2, LMBR1L, LMLN, LMNA, LMO7, LNPK, LNX2,
LOX, LOXL2, LPCAT1, LPCAT4, LPIN2, LPIN3, LPL, LRATD2, LRBA, LRIG1, LRP1, LRPAP1, LRRC15, LRRC23, LRRC42, LRRC70, LRRC75A, LRRC8C, LRRFIP1, LSAMP, LSM11, LSM14A, LURAP1L, LY6K, LYPD3,
LYSMD1, MAD2L1, MAFB, MAFF, MAFG, MALL, MAN2A1, MANBA, MAP1LC3B, MAP1LC3B2, MAP2K1, MAP2K3, MAP3K20, MAP6D1, MAPK8IP3, MAPRE3, MARCHF1, MARCHF9, MARF1, MARK4, MAST1, MAT2A, MATCAP1, MBIP, MCF2L2,
MCL1, MCRIP2, MCTP1, MCU, MEAF6, MEAK7, MED10, MEGF6, MEIS1, METAP1, METRNL, METTL17, METTL26, MEX3B, MEX3C, MFGE8, MFSD2A, MGLL, MGST3, MIA2, MICA, MICAL1, MICAL3, MICB, MID2,
MIDEAS, MILR1, MIMS1, MIS18A, MISP3, MITD1, MKRN1, MKS1, MLLT3, MMD, MMP1, MMP10, MMP13, MMP24OS, MN1, MNAT1, MOAP1, MORC4, MORN4, MOSPD1, MPC2, MPG, MPP1, MPP2, MPZL2,
MPZL3, MRGBP, MRPL17, MRPL33, MRPS10, MSANTD3, MSH5, MSMO1, MST1, MST1R, MT1E, MT1X, MT2A, MTFP1, MTHFD1L, MTHFD2L, MTMR11, MTMR3, MTMR7, MUC1, MXD1, MYADM, MYDGF, MYEOV, MYH15,
MYO15B, MYO1B, MYO5B, MZT1, NAA80, NAB2, NAMPT, NAP1L5, NAT14, NAT16, NBAS, NBR1, NCK1, NDE1, NDRG1, NDUFA10, NDUFB4, NDUFS4, NEBL, NECAP1, NEDD4, NEK2, NEK6, NEMP1, NEU1,
NEURL1B, NFATC1, NFKB2, NFKBIL1, NGEF, NGFR, NIBAN2, NID1, NID2, NIPA1, NKAIN1, NKAP, NKD2, NKIRAS1, NKX2-1, NLRP1, NMB, NME7, NNAT, NOAZFP, NOB1, NOCT, NOG, NOL3, NOMO1,
NOMO2, NOMO3, NOS1AP, NOTCH2NLA, NOTCH2NLB, NOTCH2NLC, NOTCH2NLR, NPAS2, NPC1, NPC2, NPEPPS, NPHP3, NPTX1, NR0B1, NR1D2, NT5E, NTAQ1, NTN4, NTRK2, NUCB2, NUDT1, NUDT4, NUDT4B, NUFIP2, NUP58,
NUPR1, NXNL2, NXPH4, NYAP1, OARD1, OCIAD2, OCRL, OLA1, OMG, OPTN, ORAI3, ORMDL3, OSBP2, OSBPL6, OSBPL7, OSCP1, OSER1, OSMR, OSTF1, OTUD1, OTUD3, OXR1, P3H2, P4HA1, P4HA2,
P4HA3, PABIR2, PABIR3, PABPC1, PACC1, PADI1, PAG1, PAIP2B, PALLD, PANX1, PANX2, PAQR3, PAQR5, PAQR7, PARD3, PARP16, PBX2, PCBP3, PCBP4, PCDH1, PCED1B, PCGF1, PCID2, PCK2, PCNX2,
PCP2, PCSK1, PDCD10, PDCD5, PDCD7, PDE2A, PDE4C, PDGFB, PDHX, PDIA3, PDIA5, PDIA6, PDK1, PDK3, PDLIM2, PDLIM4, PDLIM5, PDP1, PDXP, PDZD7, PEDS1, PEDS1-UBE2V1, PELI1, PELO, PERM1,
PERP, PEX11B, PEX13, PFDN2, PFDN5, PFKFB3, PFKFB4, PFKP, PFN2, PGAM1, PGAM4, PGK1, PGM2L1, PGM3, PHC1, PHC2, PHF1, PHF10, PHF13, PHF21A, PHF3, PHLDA2, PI4K2A, PIBF1, PICALM,
PID1, PIGA, PIGF, PIGL, PIK3IP1, PIM1, PIM2, PIM3, PIP4P1, PIP4P2, PIP5KL1, PITPNC1, PIWIL2, PJA2, PKP2, PLA2G4D, PLAC8, PLAG1, PLAUR, PLD5P1, PLEK2, PLEKHA8, PLEKHH3, PLIN2, PLOD2,
PLP2, PLS3, PLTP, PLXNB3, PML, PMP22, PNCK, PNISR, PNMA2, PNN, PNPLA8, POFUT4, POLD3, POLD4, POLR3D, PON2, PPA1, PPDPFL, PPFIA4, PPFIBP1, PPIC, PPIL3, PPM1J, PPM1K, PPME1,
PPP1R15A, PPP1R18, PPP1R2, PPP1R26, PPP1R3B, PPP1R3C, PPP1R3E, PPP2R2A, PPP2R5B, PPT1, PPTC7, PRAG1, PRCP, PRDX4, PRELID2, PRELID3B, PREPL, PRG4, PRKAB2, PRKAG2, PRKCE, PROCR, PROS1, PRPH, PRSS23,
PRSS8, PRTN3, PSAP, PSAT1, PSCA, PSRC1, PTAR1, PTBP2, PTGS1, PTGS2, PTH1R, PTK6, PTP4A1, PTPN1, PTPRE, PTPRH, PTPRM, PTPRN, PTS, PTTG1IP, PXK, PYGL, QPCTL, QSOX1, RAB11FIP5,
RAB13, RAB20, RAB27A, RAB27B, RAB2B, RAB31, RAB32, RAB33B, RAB37, RAB3A, RAB6A, RAC2, RAD18, RAD51B, RAET1E, RAET1G, RAET1L, RALA, RALB, RAP1GAP, RAP2C, RAPGEF3, RASA4, RASA4B, RASAL1,
RASSF1, RBCK1, RBFOX2, RBKS, RBL2, RBM15, RBM39, RBM44, RBMS1, RBMS3, RBPJ, RCCD1, RCN1, RCN3, RELA, RELL1, RELT, REPS2, RERG, RETREG2, RETSAT, RFFL, RFX3, RGL2, RGL3,
RGPD5, RGPD6, RGS2, RHBDF1, RHEB, RHEBL1, RHOB, RHOT1, RHOU, RHPN2, RICTOR, RIMKLA, RIOK3, RIPK4, RIT1, RLIM, RNASE4, RNASET2, RNF125, RNF141, RNF144B, RNF169, RNF181, RNF223, RNF227,
RNGTT, RNMT, ROM1, RP9, RPGR, RPL11, RPL17, RPL21, RPL22, RPL22L1, RPL26, RPL27A, RPL30, RPL31, RPL32, RPL34, RPL36, RPL36A, RPL37, RPL37A, RPL38, RPL39, RPL41, RPL5, RPL7,
RPL8, RPL9, RPLP1, RPLP2, RPN2, RPS12, RPS15A, RPS17, RPS18, RPS21, RPS24, RPS25, RPS29, RPS3, RPS3A, RPS4X, RPS8, RPSA2, RRAGA, RRM2, RSL24D1, RSPH3, RSRC2, RSRP1, RTTN,
RUMY1, RUMY2, RUMY3, RUMY4, RUNX2, RUNX3, S100A10, S100A13, S100A14, S100A16, S100A2, S100A3, S100A6, S100A9, S100P, S1PR2, SACK1A, SACK1F, SAMD4A, SAMD8, SAP30, SARS1, SASH1, SAT1, SAT2,
SAXO4, SBF2, SCAMP1, SCARB1, SCARB2, SCART1, SCCPDH, SCG2, SCML1, SCML2, SCN4B, SDC4, SDCBP, SDCCAG8, SDHA, SDHAF1, SDHAF3, SDHAF4, SEC14L2, SEC24A, SEC61A2, SEC61G, SEL1L3, SEMA3A, SEMA3B,
SEMA4B, SEMA7A, SENP7, SEPSECS, SERGEF, SERINC3, SERPINA1, SERPINB1, SERPINB3, SERPINB5, SERPINE1, SERPINE2, SERPING1, SERPINH1, SERPINI1, SERTAD1, SERTAD2, SERTAD3, SETD5, SF3B6, SFMBT2, SFT2D1, SFT2D3, SFXN3, SGCE,
SGTB, SH2B2, SH2B3, SH2D3A, SH3BP5, SHB, SHC4, SHFL, SHOX2, SIAH2, SIL1, SLC12A6, SLC12A8, SLC16A3, SLC16A6, SLC17A7, SLC19A2, SLC20A1, SLC25A25, SLC25A27, SLC25A30, SLC25A36, SLC25A37, SLC25A42, SLC26A6,
SLC27A1, SLC2A13, SLC2A14, SLC2A3, SLC35E4, SLC39A14, SLC3A1, SLC3A2, SLC45A1, SLC45A3, SLC50A1, SLC51A, SLC67A1, SLC6A14, SLC6A6, SLC6A8, SLC8A1, SLC9A5, SLCO4A1, SLITRK2, SLITRK6, SLPI, SMAD7, SMAD9, SMAP1,
SMAP2, SMCO4, SMIM10, SMIM14, SMIM38, SMNDC1, SMOX, SMTN, SMYD3, SNAI1, SNAPC1, SNAPC3, SNED1, SNRNP27, SNTB1, SNX10, SNX14, SNX24, SNX3, SNX33, SNX9, SOCS2, SOCS3, SOD2, SORBS2,
SORL1, SP100, SP3, SPAG16, SPAG4, SPAG9, SPATA12, SPATA7, SPC24, SPCS1, SPDYE2B, SPDYE5, SPOCD1, SPOCK1, SPOPL, SPRY2, SPTSSA, SRGAP3, SRGN, SRMS, SRPX, SRPX2, SRSF9, SSBP2, SSR1,
SSR2, SSR4, SSTR1, ST3GAL5, STAMBPL1, STARD4, STBD1, STC1, STC2, STK17A, STK17B, STK24, STK4, STMN3, STN1, STRIP2, STT3A, STX19, STX1A, STX7, STYXL1, SUCLG2, SULT4A1, SUN2, SUPT3H,
SYCE1L, SYDE1, SYF2, SYNE3, SYT17, SYT7, SYTL2, SYTL3, TAF1D, TAF9B, TANC1, TAX1BP1, TBC1D10A, TBC1D19, TBC1D8, TC2N, TCAF2, TCIM, TCP11L2, TCTN2, TENT5C, TERF2IP, TESK2, TFB1M, TFG,
TFPI, TGDS, TGFA, TGFB1, TGFBI, TGM2, TGOLN2, THAP8, THBD, THSD4, TIFA, TIMM23B, TIMP1, TIMP4, TLCD5, TLE1, TLE6, TLR6, TM2D1, TM4SF1, TM4SF19, TMBIM1, TMC6, TMCC2, TMED10,
TMED3, TMED4, TMED7, TMED9, TMEFF1, TMEM101, TMEM107, TMEM123, TMEM134, TMEM144, TMEM145, TMEM14C, TMEM154, TMEM156, TMEM158, TMEM161B, TMEM165, TMEM167B, TMEM254, TMEM255B, TMEM256, TMEM263, TMEM269, TMEM35B, TMEM39A,
TMEM41A, TMEM44, TMEM45A, TMEM63A, TMEM65, TMEM8B, TMEM9, TMF1, TMOD2, TMPRSS3, TMSB10, TNC, TNFAIP8, TNFRSF11A, TNFRSF9, TNFSF14, TNIP1, TNKS, TNNT1, TNXB, TOMM20, TOMM7, TOP1, TOX, TP53INP2,
TPBG, TPD52, TPI1, TPM2, TPPP, TPT1, TRAF5, TRAPPC6B, TREM1, TRIM29, TRIM36, TRIM38, TRIM52, TRIM9, TRIQK, TRIT1, TRPA1, TRPM4, TRPV3, TSC22D3, TSHZ2, TSLIG2, TSLP, TSPAN1, TSTD3P,
TTC14, TTC9C, TTLL6, TUBB3, TUBE1, TUBG2, TUBGCP2, TUFT1, TVP23B, TVP23C, TVP23C-CDRT4, TWIST1, TXNDC12, TXNDC17, TXNIP, UAP1, UBA5, UBALD2, UBAP1, UBC, UBE2C, UBE2E1, UBE2E2, UBE2H, UBE2I,
UBE2O, UBE2R2, UBR5, UBXN1, UBXN7, UFM1, UFSP2, UGCG, UGGT2, UGP2, UHRF2, ULBP2, UNC119, UPK1A, UPP1, UQCC4, UQCC6, UQCRB, UQCRH, USP12, USP3, USP35, USP50, UTS2, UVRAG,
VAMP1, VAMP2, VAMP4, VAT1, VCPKMT, VDAC2, VEGFC, VGF, VIM, VKORC1, VLDLR, VPS13C, VPS37A, VWA5A, WASF2, WDFY1, WDFY2, WDPCP, WDR26, WDR27, WDR54, WDR86, WFDC3, WFIKKN1, WFS1,
WHR1, WNT10B, WNT7B, WWTR1, XKR8, XYLT2, YAF2, YARS1, YEATS4, YIPF6, YPEL2, YPEL3, YPEL4, YPEL5, ZBED6, ZBTB11, ZBTB25, ZBTB43, ZBTB5, ZC3H12A, ZC3H6, ZDHHC11B, ZFAND1, ZFAND2B, ZFAND5,
ZGRF1, ZNF160, ZNF185, ZNF217, ZNF227, ZNF277, ZNF333, ZNF385A, ZNF395, ZNF449, ZNF483, ZNF487, ZNF511, ZNF558, ZNF562, ZNF586, ZNF596, ZNF697, ZNF699, ZNF706, ZNG1C, ZNG1E, ZNHIT3, ZNRF1, ZSCAN9,
ZUP1

Targets supported by RNA-Seq, qCLASH (8):
CYP2S1 FAF1 GNAI3 PHLDA1 SH3GL1 SIK1 WDR45B ZFP36

Targets supported by qCLASH (39):
SLITRK5, SKP2, CCDC9B, AKIRIN1, MT-CO1, REEP3, IQSEC2, MT-ND1, MYC, PHF19, PRKN, TUBA1B, MXD4, RPS6KB2, GINS2, PMPCA, HIC1, LHX1, SNRPC, MT-ND5, GANC, BICC1, ALG3, RPL23A, ENSG00000188223,
MT-ATP6, RHOBTB3, ZNF253, VIRMA, PGBD4, TET3, ANKRD33B, POLE4, ATPAF1, DDI2, CARMIL1, FTL, HNF1B, MT-ND4L
